# ABALON

Organism: Homo sapiens
Source: LncTarD

Positively regulated targets (1):
- BCL2L1 (BCL2 like 1): Cancer, apoptosis process(+); PMID 24992962
